protein localization to microtubule plus-end
Bos taurus, Gene Ontology annotations

A process in which a protein is transported to, or maintained in, a location at a microtubule plus-end.

Identifier: GO:1904825
Synonyms: protein localisation to microtubule plus-end
Parent terms: is a protein localization to microtubule end
Child terms with annotated genes: protein localization to cytoplasmic microtubule plus-end (1)
Aspect: biological process
Evidence codes: IBA biological aspect of ancestor; IEA electronic annotation

Genes annotated directly (2):
- GAS2L1 (growth arrest specific 2 like 1): involved in, IBA
- GAS2L2 (growth arrest specific 2 like 2): involved in, IBA; IEA

Further genes annotated to more specific terms (1):
ABL1
